# Desmosomes Role in Dilated Cardiomyopathy

Organism: Homo sapiens
Source: Enrichr library Elsevier Pathway Collection
Set type: genes taking part in a curated pathway
Resource: http://www.transgene.ru/disease-pathways/

Genes (15):
- DSG2 (desmoglein 2)
- DSC1 (desmocollin 1)
- DSC3 (desmocollin 3)
- JUP (junction plakoglobin)
- DSG1 (desmoglein 1)
- DSP (desmoplakin)
- CMD1F
- DSC2 (desmocollin 2)
- PKP4 (plakophilin 4)
- PKP3 (plakophilin 3)
- PKP1 (plakophilin 1)
- NEB (nebulin)
- DSG3 (desmoglein 3)
- CDH1 (cadherin 1)
- PKP2 (plakophilin 2)
